Organism: Sus scrofa
Source: Gene Ontology annotations
Aspect: molecular function
Evidence codes: IEA electronic annotation

Genes annotated directly: enables, IEA (38):
- AARS1 (alanyl-tRNA synthetase 1)
- AARS2 (alanyl-tRNA synthetase 2, mitochondrial)
- AARSD1 (alanyl-tRNA synthetase domain containing 1)
- CARS1 (cysteinyl-tRNA synthetase 1)
- CARS2 (cysteinyl-tRNA synthetase 2, mitochondrial)
- DALRD3 (DALR anticodon binding domain containing 3)
- DARS1 (aspartyl-tRNA synthetase 1)
- DARS2 (aspartyl-tRNA synthetase 2, mitochondrial)
- EARS2 (glutamyl-tRNA synthetase 2, mitochondrial)
- EPRS1 (glutamyl-prolyl-tRNA synthetase 1)
- FARS2 (phenylalanyl-tRNA synthetase 2, mitochondrial)
- FARSA (phenylalanyl-tRNA synthetase subunit alpha)
- GARS1 (glycyl-tRNA synthetase 1)
- HARS1 (histidyl-tRNA synthetase 1)
- IARS1 (isoleucyl-tRNA synthetase 1)
- IARS2 (isoleucyl-tRNA synthetase 2, mitochondrial)
- KARS1 (lysyl-tRNA synthetase 1)
- LARS1 (leucyl-tRNA synthetase 1)
- LARS2 (leucyl-tRNA synthetase 2, mitochondrial)
- MARS1 (methionyl-tRNA synthetase 1)
- MARS2 (methionyl-tRNA synthetase 2, mitochondrial)
- NARS1 (asparaginyl-tRNA synthetase 1)
- NARS2 (asparaginyl-tRNA synthetase 2, mitochondrial)
- PARS2 (prolyl-tRNA synthetase 2, mitochondrial)
- QARS1 (glutaminyl-tRNA synthetase 1)
- RARS1 (arginyl-tRNA synthetase 1)
- RARS2 (arginyl-tRNA synthetase 2, mitochondrial)
- SARS1 (seryl-tRNA synthetase 1)
- SARS2 (seryl-tRNA synthetase 2, mitochondrial)
- TARS1 (threonyl-tRNA synthetase 1)
- TARS2 (threonyl-tRNA synthetase 2, mitochondrial)
- TARS3 (threonyl-tRNA synthetase 3)
- VARS1 (valyl-tRNA synthetase 1)
- VARS2 (valyl-tRNA synthetase 2, mitochondrial)
- WARS1 (tryptophanyl-tRNA synthetase 1)
- WARS2 (tryptophanyl tRNA synthetase 2, mitochondrial)
- YARS1 (tyrosyl-tRNA synthetase 1)
- YARS2 (tyrosyl-tRNA synthetase 2)

Further genes annotated to more specific terms (4):
FARSB, HARS2, LOC110261142, LRRC47

GO term: aminoacyl-tRNA ligase activity
Catalysis of the formation of aminoacyl-tRNA from ATP, amino acid, and tRNA with the release of diphosphate and AMP.
Identifier: GO:0004812
Synonyms: aminoacyl-tRNA synthetase activity
Parent terms: is a ligase activity, forming carbon-oxygen bonds; is a catalytic activity, acting on a tRNA
Child terms with annotated genes: alanine-tRNA ligase activity (3); arginine-tRNA ligase activity (3); aspartate-tRNA ligase activity (2); asparagine-tRNA ligase activity (2); cysteine-tRNA ligase activity (2); glutamate-tRNA ligase activity (2); glutamine-tRNA ligase activity (2); glycine-tRNA ligase activity (1); histidine-tRNA ligase activity (2); isoleucine-tRNA ligase activity (2); leucine-tRNA ligase activity (2); lysine-tRNA ligase activity (1); methionine-tRNA ligase activity (2); phenylalanine-tRNA ligase activity (5); proline-tRNA ligase activity (2); serine-tRNA ligase activity (2); threonine-tRNA ligase activity (3); tryptophan-tRNA ligase activity (2); tyrosine-tRNA ligase activity (2); valine-tRNA ligase activity (2); aspartate-tRNA(Asn) ligase activity (1); glutamate-tRNA(Gln) ligase activity (1)
